Organism: Sus scrofa
Source: Gene Ontology annotations
Aspect: biological process
Evidence codes: IBA biological aspect of ancestor; IDA direct assay; IEA electronic annotation; ISS sequence or structural similarity

Genes annotated directly (6):
- DIO1 (iodothyronine deiodinase 1): involved in, IBA
- IYD (iodotyrosine deiodinase): involved in, IDA PMID:25395621; IBA; IEA
- DIO3 (iodothyronine deiodinase 3): involved in, IBA; IEA
- CRYM (crystallin mu): involved in, IBA
- SULT1B1 (sulfotransferase family 1B member 1): involved in, IEA
- DIO2 (iodothyronine deiodinase 2): involved in, IBA; IEA; ISS

Further genes annotated to more specific terms (8):
CPQ, CTSK, DUOX1, DUOX2, SLC26A7, SLC5A5, TG, TPO

GO term: thyroid hormone metabolic process
The chemical reactions and pathways involving any of the compounds secreted by the thyroid gland, largely thyroxine and triiodothyronine.
Identifier: GO:0042403
Synonyms: thyroid hormone metabolism
Parent terms: is a modified amino acid metabolic process; is a phenol-containing compound metabolic process; is a hormone metabolic process
Child terms with annotated genes: thyroid hormone generation (8); thyroid hormone catabolic process (3)
